# coat

Organism: Homo sapiens
Source: Harmonizome dataset GeneRIF Biological Term Annotations
Set type: biological term
Association: gene-biological term associations from literature-supported statements describing functions of genes
Measurement: association by literature curation

Genes (70):
- IL1B (interleukin 1 beta)
- VPS4A (vacuolar protein sorting 4 homolog A)
- CASR (calcium sensing receptor)
- FNBP1 (formin binding protein 1)
- HAS3 (hyaluronan synthase 3)
- LMAN1 (lectin, mannose binding 1)
- MBL2 (mannose binding lectin 2)
- ARF1 (ARF GTPase 1)
- PLIN5 (perilipin 5)
- DCTN1 (dynactin subunit 1)
- SEC23B (SEC23 homolog B, COPII component)
- GBF1 (golgi brefeldin A resistant guanine nucleotide exchange factor 1)
- ACAP1 (ArfGAP with coiled-coil, ankyrin repeat and PH domains 1)
- GCH1 (GTP cyclohydrolase 1)
- ZFYVE26 (zinc finger FYVE-type containing 26)
- ARFGAP1 (ARF GTPase activating protein 1)
- GNPTAB (N-acetylglucosamine-1-phosphate transferase subunits alpha and beta)
- PPP6C (protein phosphatase 6 catalytic subunit)
- ARF6 (ARF GTPase 6)
- SAR1B (secretion associated Ras related GTPase 1B)
- SEC31B (SEC31 homolog B, COPII component)
- TRAPPC9 (trafficking protein particle complex subunit 9)
- SEC13 (SEC13 homolog, nuclear pore and COPII component)
- STAMBPL1 (STAM binding protein like 1)
- RAB10 (RAB10, member RAS oncogene family)
- ARAP3 (ArfGAP with RhoGAP domain, ankyrin repeat and PH domain 3)
- SREBF1 (sterol regulatory element binding transcription factor 1)
- MCFD2 (multiple coagulation factor deficiency 2, ER cargo receptor complex subunit)
- SPG11 (SPG11 vesicle trafficking associated, spatacsin)
- CTBP1 (C-terminal binding protein 1)
- CP (ceruloplasmin)
- ARFGEF2 (ARF guanine nucleotide exchange factor 2)
- SH3KBP1 (SH3 domain containing kinase binding protein 1)
- HAS2 (hyaluronan synthase 2)
- CYB5R3 (cytochrome b5 reductase 3)
- SEC24B (SEC24 homolog B, COPII component)
- AP5B1 (adaptor related protein complex 5 subunit beta 1)
- ARFGEF1 (ARF guanine nucleotide exchange factor 1)
- SEC31A (SEC31 homolog A, COPII component)
- SEC24C (SEC24 homolog C, COPII component)
- MBTPS1 (membrane bound transcription factor peptidase, site 1)
- SLC6A4 (solute carrier family 6 member 4)
- MMP9 (matrix metallopeptidase 9)
- STAMBP (STAM binding protein)
- STAM (signal transducing adaptor molecule)
- DNM1L (dynamin 1L)
- PON1 (paraoxonase 1)
- EPS15 (epidermal growth factor receptor pathway substrate 15)
- FN1 (fibronectin 1)
- HAMP (hepcidin antimicrobial peptide)
- MAPT (microtubule associated protein tau)
- DAB2 (DAB adaptor protein 2)
- C1QA (complement C1q A chain)
- ERRFI1 (ERBB receptor feedback inhibitor 1)
- SEC23A (SEC23 homolog A, COPII component)
- GOLGA5 (golgin A5)
- CD44 (CD44 molecule (IN blood group))
- KCND2 (potassium voltage-gated channel subfamily D member 2)
- CFTR (CF transmembrane conductance regulator)
- SAR1A (secretion associated Ras related GTPase 1A)
- LITAF (lipopolysaccharide induced TNF factor)
- STAM2 (signal transducing adaptor molecule 2)
- ARF4 (ARF GTPase 4)
- NOS3 (nitric oxide synthase 3)
- USO1 (USO1 vesicle transport factor)
- HAS1 (hyaluronan synthase 1)
- PI4K2A (phosphatidylinositol 4-kinase type 2 alpha)
- COPB2 (coat protein complex I subunit beta 2)
- ARFGAP2 (ARF GTPase activating protein 2)
- CAV1 (caveolin 1)
